microRNA set: positive regulation of fibronectin-dependent thymocyte migration (GO:2000415)
Species: Homo sapiens
Database: miEAA, GO Annotations indirect mature

microRNAs (1):
- hsa-miR-335-5p
